hand-foot-genital syndrome
Homo sapiens, GenCC gene-disease validity submissions

Identifier: MONDO:0007698

Genes (1):
- HOXA13 (homeobox A13): moderate (autosomal dominant, Ambry Genetics); strong (autosomal dominant, Labcorp Genetics (formerly Invitae)) PMID:10839976 PMID:24934387; supportive (autosomal dominant, Orphanet) PMID:20301596; definitive (autosomal dominant, G2P) PMID:10839976; 2 more
